Organism: Homo sapiens
Source: Harmonizome dataset Pathway Commons Protein-Protein Interactions
Set type: interacting protein
Association: protein-protein associations from low-throughput or high-throughput protein-protein interaction data
Measurement: association by data aggregation

Genes (534):
ABI1, ABR, ACAP2, ACSF2, ADAMTS10, ADRM1, AGK, ANAPC7, ANKFY1, ANXA6, ANXA9, AP1S1, AP2A1, AP2A2, AP2B1, AP2M1, AP3B1, AP3D1, AP3M1, AP3S1, APPL2, ARAF, ARAP3, ARCN1, ARF6,
ARFGEF1, ARFGEF2, ARFRP1, ARHGAP1, ARHGAP17, ARHGAP18, ARHGAP8, ARHGEF1, ARHGEF10L, ARHGEF2, ARHGEF26, ARL15, ARL2, ARL5A, ARL6IP1, ARL8B, ATG3, ATP6V0C, ATP6V1A, ATP6V1B2, ATP6V1C2, ATP6V1D, ATP6V1E1, ATP6V1H, ATR,
BAIAP2, BCAP31, BHMT, BIN1, BLOC1S1, BLOC1S2, BLOC1S4, BNIP1, CAB39, CALM1, CALR, CASK, CDC23, CDC42, CDC42BPB, CDC42BPG, CDC42SE2, CDIPT, CDK1, CDK11A, CDK5, CDKN2A, CEBPZ, CHEK1, CHMP6,
CHP1, CIB1, CISD2, CKAP5, CLASP2, CLCN7, CLN5, CLPB, CLTA, COG3, COG4, COG5, COPB1, COPB2, COPE, COPZ1, COX15, CPLX1, CPNE6, CSNK1D, CSNK2A2, CTSA, CUX1, DCTN2, DDX28,
DGKQ, DIAPH1, DNM1L, DOCK1, DOCK5, DOP1B, DTNBP1, DUSP3, DYNC1I2, DYNC1LI1, DYNC1LI2, DYNLL1, DYNLRB1, ECSIT, EGFR, EHD1, EHD4, ELAVL1, ELMO3, EPB41L2, EPB41L5, EPHB2, ERBB3, ERBIN, ERGIC1,
ERGIC2, ERLIN2, EXOC1, EXOC2, EXOC3, EXOC4, EXOC5, EXOC6, EXOC7, EXOC8, EXPH5, FERMT1, FGD3, FGD4, FIG4, FLII, FNBP1L, GADD45GIP1, GALC, GAPVD1, GBA1, GBF1, GDI2, GM2A, GNA11,
GNAQ, GOLGA7, GOLIM4, GOLPH3, GOLPH3L, GOLT1B, GOPC, GOSR1, GOSR2, GPRC5A, GRTP1, GSK3B, GTPBP1, HAUS1, HAUS3, HAX1, HGS, HIP1, HIP1R, HLA-B, HOOK1, HOOK2, HTT, IBTK, ILF2,
ILK, IRF9, IST1, ITPK1, JAK1, KHDRBS1, KIF11, KIF5B, KLC1, KLC2, KLC4, KNTC1, LAMP1, LAMP2, LAMTOR1, LAMTOR2, LAMTOR4, LAMTOR5, LANCL1, LEMD3, LIN7C, LPCAT1, LRBA, LSG1, LYN,
MAD2L1, MAP1S, MAP2K1, MAP2K2, MAP2K3, MAP2K4, MAPK1, MAPK13, MAPK14, MAPK3, MAPK8, MAPKAPK2, MBD2, MCM2, MICOS13, MOB1B, MON2, MOSPD2, MPV17, MRM3, MRPL22, MRPL39, MRPL43, MRPL47, MRPL51,
MRPS35, MRPS9, MSLN, MTCH1, MTOR, MVB12A, MVP, MYO6, MYOF, NAAA, NAGLU, NAPA, NAPG, NCAPG, NCSTN, NDUFA2, NDUFB11, NDUFB4, NDUFB5, NDUFB7, NDUFB9, NEDD1, NEK6, NEK9, NEU1,
NF1, NF2, NIBAN2, NKIRAS2, NNT, NRAS, NSF, NUDC, NUP58, OSBP, OSBPL11, OSBPL3, OSBPL8, OXSR1, PACSIN2, PCTP, PCYOX1, PDCD4, PDE4DIP, PDS5A, PDS5B, PDZD8, PEF1, PGAM5, PHLDA2,
PHLDA3, PICALM, PICK1, PIK3R1, PIK3R4, PITPNA, PITPNM1, PLA2G4A, PLEK2, PLEKHA1, PLEKHF2, PLIN3, PMF1, PPM1B, PPP1CA, PPP2R1B, PPP2R2A, PPT1, PRKAA1, PRKAB1, PRKAG1, PRKAR2A, PRKDC, PRR3, PSAP,
PSEN1, PTK2, PTK2B, PTP4A1, PTPN1, PTPN6, PTPN9, PTRH2, PUF60, QARS, RAB13, RAB14, RAB18, RAB1A, RAB1B, RAB20, RAB21, RAB25, RAB2A, RAB31, RAB35, RAB3GAP2, RAB43, RAB5A, RAB5B,
RAB5C, RAB7A, RAB8A, RAB9A, RABL2A, RAC1, RALA, RALB, RANBP1, RANGAP1, RAP1A, RAP1GDS1, RAP2B, RB1, RBX1, REPS1, RHEB, RHOA, RHOB, RHOF, RHOG, RHOT1, RHOT2, RIC8A, RIN1,
RINT1, RMND1, ROCK1, RPS18, RPS6KA1, RPS6KA3, RPS6KA4, RPS6KA5, RPS7, RRAGA, RRAGB, RRAGC, RRAGD, RRAS, RRAS2, RSU1, RUFY1, SACM1L, SCAMP1, SCAMP2, SCAMP3, SCAMP4, SCARB2, SCFD2, SCYL1,
SDF4, SEC22B, SEC31A, SEC61A1, SEC61B, SEC61G, SEL1L, SELENBP1, SEPTIN10, SEPTIN11, SEPTIN2, SEPTIN7, SEPTIN8, SEPTIN9, SFT2D2, SGK3, SH2D3A, SH3BP1, SH3GL2, SH3GLB1, SH3GLB2, SHD, SIGMAR1, SKP1, SLC30A9,
SMAD2, SMAD4, SMC1A, SMC3, SMC4, SNAP23, SNAP29, SNAPIN, SNF8, SNTB2, SNX1, SNX12, SNX13, SNX14, SNX15, SNX17, SNX2, SNX27, SNX3, SNX4, SNX5, SNX6, SNX7, SNX8, SNX9,
SPC25, SPCS2, SSBP1, STAM, STARD7, STAT1, STAT3, STAT5A, STAT5B, STAT6, STEAP3, STK38, STK39, STOML2, STX12, STX17, STX18, STX3, STX4, STX5, STX7, STXBP2, STXBP3, SUFU, SYK,
SYNJ2BP, TAGLN2, TAOK1, TAOK3, TAP1, TAP2, TBC1D1, TBC1D10B, TBC1D15, TBC1D17, TBC1D4, TBC1D9B, TELO2, TGFBRAP1, TJP2, TLN1, TM9SF1, TMCO1, TMED1, TNFAIP8, TNK1, TOMM22, TOMM40, TOMM70, TRAPPC3,
TRAPPC4, TRAPPC5, TRIM28, TSC1, TSG101, TSR1, TTC19, TTI1, TUBGCP2, TXLNA, UBC, UBR1, UNC93B1, UQCRQ, URGCP, USE1, USO1, USP9X, VAC14, VAMP2, VAMP3, VAPA, VAPB, VASP, VDAC3,
VPS11, VPS16, VPS18, VPS25, VPS26A, VPS28, VPS29, VPS33A, VPS33B, VPS35, VPS36, VPS37B, VPS39, VPS45, VPS51, VPS52, VRK1, VTA1, WASH2P, WASHC4, WASHC5, WDFY1, WDFY3, WDR83, WLS,
XPO4, XPO7, XPOT, YIF1A, YKT6, ZBTB43, ZFPL1, ZW10, ZWILCH

Gene list: LAMTOR3
late endosomal/lysosomal adaptor, MAPK and MTOR activator 3. This gene encodes a scaffold protein that functions in the extracellular signal-regulated kinase (ERK) cascade. The protein is localized to late endosomes by the mitogen-activated protein-binding protein-interacting protein, and binds specifically to MAP kinase kinase MAP2K1/MEK1, MAP kinase MAPK3/ERK1, and MAP kinase MAPK1/ERK2. Studies of the orthologous gene in mouse indicate that it regulates late endosomal traffic and cell proliferation. Alternatively spliced transcript variants encoding multiple isoforms have been observed for this gene. A pseudogene of this gene is located on the long arm of chromosome 13. [provided by RefSeq, Aug 2011] (NCBI Entrez Gene Database, 8649)
Link: http://www.ncbi.nlm.nih.gov/gene/8649
